Relations of Homo sapiens LCE5A in curated interaction databases, through Pathway Commons

LCE5A interacts with ADAM12 (IntAct/BioGRID) [PMID 32296183]; ALPP (IntAct/BioGRID) [PMID 32296183]; CHIC2 (IntAct/BioGRID) [PMID 32296183]; CHRD (IntAct/BioGRID) [PMID 32296183]; CREB5 (IntAct/BioGRID) [PMID 32296183]; CYP21A2 (IntAct/BioGRID) [PMID 32296183]; CYSRT1 (IntAct/BioGRID) [PMID 32296183]; FBLN1 (IntAct/BioGRID) [PMID 32296183]; HOXA1 (IntAct/BioGRID) [PMID 32296183]; KRTAP1-1 (IntAct/BioGRID) [PMID 32296183]; KRTAP1-3 (IntAct/BioGRID) [PMID 32296183]; KRTAP1-5 (IntAct/BioGRID) [PMID 32296183]; KRTAP10-1 (BioGRID) [PMID 32296183]; KRTAP10-5 (IntAct/BioGRID) [PMID 32296183]; KRTAP10-7 (IntAct/BioGRID) [PMID 32296183]; KRTAP10-8 (IntAct/BioGRID) [PMID 32296183]; KRTAP10-9 (IntAct/BioGRID) [PMID 32296183]; KRTAP12-3 (IntAct/BioGRID) [PMID 32296183]; KRTAP12-4 (IntAct/BioGRID) [PMID 32296183]; KRTAP21-2 (IntAct/BioGRID) [PMID 32296183]; KRTAP3-1 (IntAct/BioGRID) [PMID 32296183]; KRTAP4-1 (IntAct/BioGRID) [PMID 32296183]; KRTAP4-11 (IntAct/BioGRID) [PMID 32296183]; KRTAP4-12 (IntAct/BioGRID) [PMID 32296183]; KRTAP4-2 (IntAct/BioGRID) [PMID 32296183].
LCE5A interacts with KRTAP4-4 (IntAct/BioGRID) [PMID 32296183]; KRTAP4-5 (IntAct/BioGRID) [PMID 32296183]; KRTAP5-11 (IntAct/BioGRID) [PMID 32296183]; KRTAP5-2 (IntAct/BioGRID) [PMID 32296183]; KRTAP5-3 (IntAct/BioGRID) [PMID 32296183]; KRTAP5-4 (IntAct/BioGRID) [PMID 32296183]; KRTAP5-6 (IntAct/BioGRID) [PMID 32296183]; KRTAP5-9 (IntAct/BioGRID) [PMID 32296183]; KRTAP6-2 (IntAct/BioGRID) [PMID 32296183]; KRTAP6-3 (BioGRID) [PMID 32296183]; KRTAP9-2 (IntAct/BioGRID) [PMID 32296183]; KRTAP9-3 (IntAct/BioGRID) [PMID 32296183]; LCE1A (IntAct/BioGRID) [PMID 32296183]; LCE1B (IntAct/BioGRID) [PMID 32296183]; LCE1C (IntAct/BioGRID) [PMID 32296183]; LCE1E (IntAct/BioGRID) [PMID 32296183]; LCE1F (IntAct/BioGRID) [PMID 32296183]; LCE2B (IntAct/BioGRID) [PMID 32296183]; LCE2C (IntAct/BioGRID) [PMID 32296183]; LCE4A (IntAct/BioGRID) [PMID 32296183]; NBPF19 (BioGRID) [PMID 32296183]; NECTIN2 (IntAct/BioGRID) [PMID 32296183]; NOTCH2NLA (BioGRID) [PMID 32296183]; NOTCH2NLC (IntAct) [PMID 32296183]; NTAQ1 (IntAct/BioGRID) [PMID 32296183].
LCE5A interacts with NUTF2 (IntAct/BioGRID) [PMID 32296183]; PLAC8 (BioGRID) [PMID 32296183]; PLSCR2 (IntAct/BioGRID) [PMID 32296183]; PLSCR3 (IntAct/BioGRID) [PMID 32296183]; PLSCR4 (IntAct/BioGRID) [PMID 32296183]; POU4F2 (IntAct/BioGRID) [PMID 32296183]; RGS17 (IntAct/BioGRID) [PMID 32296183]; RGS20 (IntAct/BioGRID) [PMID 32296183]; RNF4 (IntAct/BioGRID) [PMID 32296183]; SLC39A7 (IntAct/BioGRID) [PMID 32296183]; SMCP (IntAct/BioGRID) [PMID 32296183]; SPRED2 (IntAct/BioGRID) [PMID 32296183]; SPRY1 (IntAct/BioGRID) [PMID 32296183]; TRIM42 (IntAct/BioGRID) [PMID 32296183]; UBE2I (BioGRID) [PMID 32296183]; VWC2L (IntAct/BioGRID) [PMID 32296183]; ZNF655 (IntAct/BioGRID) [PMID 32296183].